Organism: Homo sapiens
Source: miEAA, miRPathDB Reactome mature

microRNAs (1):
- hsa-miR-125b-5p

microRNA set: Biosynthesis of EPA-derived SPMs
